microRNA set: proton-transporting ATP synthase complex (GO:0045259)
Species: Homo sapiens
Database: miEAA, GO Annotations indirect mature

microRNAs (104):
- hsa-let-7f-5p
- hsa-miR-100-5p
- hsa-miR-101-3p
- hsa-miR-1228-3p
- hsa-miR-1229-3p
- hsa-miR-1233-5p
- hsa-miR-125b-2-3p
- hsa-miR-125b-5p
- hsa-miR-128-3p
- hsa-miR-1288-5p
- hsa-miR-1292-3p
- hsa-miR-1301-3p
- hsa-miR-134-3p
- hsa-miR-139-3p
- hsa-miR-149-5p
- hsa-miR-151a-5p
- hsa-miR-16-5p
- hsa-miR-17-5p
- hsa-miR-1827
- hsa-miR-18a-3p
- hsa-miR-1910-3p
- hsa-miR-193b-3p
- hsa-miR-194-3p
- hsa-miR-1972
- hsa-miR-216a-3p
- hsa-miR-216a-5p
- hsa-miR-218-5p
- hsa-miR-219b-3p
- hsa-miR-23a-3p
- hsa-miR-23b-3p
- hsa-miR-24-3p
- hsa-miR-26a-5p
- hsa-miR-302f
- hsa-miR-31-5p
- hsa-miR-3123
- hsa-miR-320a-3p
- hsa-miR-320b
- hsa-miR-324-3p
- hsa-miR-324-5p
- hsa-miR-331-3p
- hsa-miR-339-3p
- hsa-miR-340-3p
- hsa-miR-3613-3p
- hsa-miR-3681-3p
- hsa-miR-3689d
- hsa-miR-3714
- hsa-miR-371a-5p
- hsa-miR-371b-5p
- hsa-miR-372-5p
- hsa-miR-373-5p
- hsa-miR-377-5p
- hsa-miR-383-3p
- hsa-miR-3974
- hsa-miR-423-5p
- hsa-miR-4269
- hsa-miR-4318
- hsa-miR-4457
- hsa-miR-4514
- hsa-miR-4536-5p
- hsa-miR-4537
- hsa-miR-4640-5p
- hsa-miR-4645-5p
- hsa-miR-4648
- hsa-miR-4649-3p
- hsa-miR-4654
- hsa-miR-4673
- hsa-miR-4692
- hsa-miR-4726-5p
- hsa-miR-4755-3p
- hsa-miR-4769-5p
- hsa-miR-5091
- hsa-miR-513b-5p
- hsa-miR-548c-3p
- hsa-miR-5582-5p
- hsa-miR-5583-3p
- hsa-miR-5693
- hsa-miR-6086
- hsa-miR-6134
- hsa-miR-615-3p
- hsa-miR-616-5p
- hsa-miR-624-3p
- hsa-miR-629-3p
- hsa-miR-6499-3p
- hsa-miR-6508-3p
- hsa-miR-6511a-5p
- hsa-miR-6516-5p
- hsa-miR-652-3p
- hsa-miR-6715b-5p
- hsa-miR-6778-5p
- hsa-miR-6781-5p
- hsa-miR-6827-3p
- hsa-miR-6840-3p
- hsa-miR-6851-5p
- hsa-miR-6853-5p
- hsa-miR-6870-3p
- hsa-miR-6877-5p
- hsa-miR-6880-5p
- hsa-miR-6895-5p
- hsa-miR-744-5p
- hsa-miR-7847-3p
- hsa-miR-7977
- hsa-miR-877-3p
- hsa-miR-92a-3p
- hsa-miR-93-5p
